microRNA set: SPICE1
Species: Homo sapiens
Database: miEAA, NPInter mature

microRNAs (1):
- hsa-miR-138-2-3p
